EEF1A2 (Homo sapiens): relations recorded in MSigDB transcription factor motif sets

EEF1A2 has its expression controlled by BACH1; CUX1; ESR1; ESRRA; HNF1A; JUN; MEF2A; NFE2; NFE2L2; PAX4; PBX1; PTF1A; SF1.